Organism: Homo sapiens
Source: MSigDB 2026.2.Hs, GO biological process

Members (51):
CCL21, DCST1, PCSK4, PRSS55, FUT3, ZP1, PCDHB6, SPA17, FER1L5, LY6K, ZPBP2, ZP4, PAEP, FREY1, TMEM81, ZP2, IZUMO1R, PRF1, SPESP1, ADAM32, ZP3, CD209, FETUB, CCL19, UBAP2L,
HAVCR2, ALDOA, ADAM2, DCST2, TEX101, VDAC2, SPACA4, CD9, CD81, MSN, PRSS37, ST6GALNAC6, CCR7, ZAN, SPAM1, IZUMO1, ADAM18, ZPBP, PCDHA7, SPACA6, LGALS3, SPPL2C, CD6, NEDD9, CLEC4M,
ASTL

Gene set: GOBP_CELL_CELL_RECOGNITION
cell-cell recognition
Exact source: GO:0009988
